Organism: Homo sapiens
Source: miEAA, miRWalk Pathways mature

microRNAs (192):
hsa-let-7g-5p hsa-miR-378a-5p hsa-miR-324-3p hsa-miR-19b-3p hsa-miR-146b-5p hsa-miR-200c-3p hsa-miR-340-5p hsa-miR-151a-5p hsa-miR-28-5p hsa-miR-424-5p hsa-miR-296-5p hsa-miR-30a-5p hsa-miR-769-3p hsa-miR-29c-3p hsa-miR-484 hsa-miR-27a-3p hsa-miR-215-5p hsa-miR-375-3p hsa-miR-339-5p hsa-miR-328-3p hsa-miR-125b-5p hsa-miR-18a-3p hsa-miR-423-3p hsa-miR-7-5p hsa-miR-193a-3p
hsa-miR-186-5p hsa-miR-150-5p hsa-miR-106a-5p hsa-miR-34b-5p hsa-miR-518a-5p hsa-miR-331-3p hsa-miR-148b-5p hsa-miR-140-3p hsa-miR-214-3p hsa-miR-374b-5p hsa-miR-378a-3p hsa-miR-23b-3p hsa-miR-222-3p hsa-miR-744-5p hsa-miR-30d-5p hsa-miR-302a-3p hsa-miR-124-3p hsa-miR-196b-5p hsa-miR-20a-5p hsa-miR-197-3p hsa-miR-181c-5p hsa-miR-25-3p hsa-miR-92b-3p hsa-miR-380-5p hsa-miR-1226-3p
hsa-miR-148a-3p hsa-miR-1-3p hsa-miR-657 hsa-miR-193b-3p hsa-miR-148b-3p hsa-miR-17-5p hsa-miR-128-3p hsa-miR-320c hsa-miR-93-3p hsa-miR-155-5p hsa-miR-146a-5p hsa-miR-30a-3p hsa-miR-191-5p hsa-miR-218-5p hsa-miR-149-3p hsa-miR-769-5p hsa-miR-181a-5p hsa-miR-652-3p hsa-miR-103a-3p hsa-miR-505-3p hsa-miR-365a-3p hsa-miR-138-5p hsa-miR-181d-5p hsa-miR-185-5p hsa-miR-877-3p
hsa-miR-605-5p hsa-miR-512-3p hsa-miR-425-3p hsa-miR-24-3p hsa-miR-449a hsa-miR-335-5p hsa-miR-494-3p hsa-miR-18a-5p hsa-miR-30e-3p hsa-miR-15b-5p hsa-let-7c-5p hsa-miR-3679-3p hsa-miR-421 hsa-miR-153-3p hsa-miR-133a-3p hsa-miR-29a-3p hsa-miR-320b hsa-miR-136-5p hsa-miR-30e-5p hsa-miR-182-5p hsa-let-7a-5p hsa-miR-1285-3p hsa-miR-200b-3p hsa-miR-454-3p hsa-miR-876-3p
hsa-miR-24-2-5p hsa-miR-15a-5p hsa-mir-491 hsa-miR-608 hsa-miR-26b-5p hsa-miR-122-5p hsa-miR-326 hsa-miR-504-5p hsa-miR-10b-5p hsa-miR-34a-5p hsa-miR-302b-3p hsa-miR-9-5p hsa-miR-34b-3p hsa-miR-766-3p hsa-miR-143-3p hsa-miR-512-5p hsa-miR-101-3p hsa-miR-26a-5p hsa-miR-106b-5p hsa-miR-22-3p hsa-miR-16-5p hsa-miR-373-3p hsa-miR-296-3p hsa-miR-183-5p hsa-miR-181b-5p
hsa-miR-192-5p hsa-miR-485-5p hsa-miR-708-5p hsa-miR-125a-5p hsa-miR-503-5p hsa-miR-34c-5p hsa-let-7e-5p hsa-miR-199a-5p hsa-miR-19a-3p hsa-miR-451a hsa-miR-342-3p hsa-miR-204-5p hsa-miR-93-5p hsa-miR-21-5p hsa-miR-17-3p hsa-miR-30c-5p hsa-miR-92a-3p hsa-miR-612 hsa-miR-34a-3p hsa-miR-491-5p hsa-miR-98-5p hsa-miR-1296-5p hsa-miR-519d-3p hsa-miR-483-5p hsa-miR-1271-5p
hsa-miR-133b hsa-miR-615-3p hsa-miR-940 hsa-let-7b-5p hsa-miR-429 hsa-miR-346 hsa-miR-320a-3p hsa-miR-196a-5p hsa-miR-32-5p hsa-miR-10a-5p hsa-miR-96-5p hsa-miR-29b-3p hsa-miR-184 hsa-miR-423-5p hsa-miR-205-5p hsa-miR-141-3p hsa-miR-630 hsa-miR-210-3p hsa-miR-330-5p hsa-miR-877-5p hsa-miR-302c-3p hsa-miR-139-5p hsa-miR-19b-1-5p hsa-miR-132-3p hsa-miR-151a-3p
hsa-miR-33a-5p hsa-miR-221-3p hsa-miR-203a-3p hsa-miR-361-5p hsa-miR-324-5p hsa-miR-302d-3p hsa-miR-31-5p hsa-miR-130b-5p hsa-miR-199a-3p hsa-miR-195-5p hsa-miR-223-3p hsa-miR-892b hsa-miR-27b-3p hsa-miR-582-5p hsa-miR-23a-5p hsa-miR-149-5p hsa-miR-661

microRNA set: P00006 Apoptosis signaling pathway
